Organism: Canis lupus familiaris
Source: Gene Ontology annotations
Aspect: biological process
Evidence codes: IEA electronic annotation

Genes annotated directly: involved in, IEA (5):
HIF1A, BCL2, SLC11A2, HAMP, TFR2

Further genes annotated to more specific terms (3):
ACO1 B2M SNCA

GO term: response to iron ion
Any process that results in a change in state or activity of a cell or an organism (in terms of movement, secretion, enzyme production, gene expression, etc.) as a result of an iron ion stimulus.
Identifier: GO:0010039
Synonyms: response to iron
Parent terms: is a response to metal ion
Child terms with annotated genes: response to iron(II) ion (2); cellular response to iron ion (2)
